formation of quadruple SL/U4/U5/U6 snRNP
Sus scrofa, Gene Ontology annotations

Formation of a quadruple snRNP complex composed of the spliced leader (SL) RNA along with the U4/U6-U5 tri-snRNP complex. Interactions that may facilitate this include a duplex between the SL and U6 RNAs and interactions between the U5 RNA and the exon sequence at the 5' splice site within the SL RNA.

Identifier: GO:0000353
Parent terms: is a protein-RNA complex assembly; part of mRNA trans splicing, SL addition
Aspect: biological process
Evidence codes: IEA electronic annotation

Genes annotated directly (1):
- Sus scrofa (pig) U4 spliceosomal RNA (ENSSSCG00000044578.1, ENSSSCG00030019557.1, ENSSSCG00045021534.1, ENSSSCG00055015279.1): involved in, IEA

Complexes and other annotated entities (150):
- lncRNA (ENSSSCG00055026543.1): involved in, IEA
- U4 spliceosomal RNA (ENSSSCG00015038745.1): involved in, IEA
- lncRNA (ENSSSCG00060000388.1): involved in, IEA
- lncRNA (ENSSSCG00050040503.1): involved in, IEA
- U6 spliceosomal RNA (ENSSSCG00025014507.1): involved in, IEA
- U6 spliceosomal RNA (ENSSSCG00040074406.1): involved in, IEA
- U6 spliceosomal RNA (ENSSSCG00030071354.1): involved in, IEA
- lncRNA (ENSSSCG00025008192.1): involved in, IEA
- lncRNA (ENSSSCG00000058691.1): involved in, IEA
- lncRNA (ENSSSCG00030063092.1): involved in, IEA
- lncRNA (ENSSSCG00060028531.1): involved in, IEA
- lncRNA (ENSSSCG00005033860.1): involved in, IEA
- lncRNA (ENSSSCG00015070089.1): involved in, IEA
- lncRNA (ENSSSCG00045027355.1): involved in, IEA
- lncRNA (ENSSSCG00060070377.1): involved in, IEA
- lncRNA (ENSSSCG00060076223.1): involved in, IEA
- lncRNA (ENSSSCG00065006718.1): involved in, IEA
- U5 spliceosomal RNA (ENSSSCG00070011810.1): involved in, IEA
- U5 spliceosomal RNA (ENSSSCG00030044697.1): involved in, IEA
- U6 spliceosomal RNA (ENSSSCG00025018598.1): involved in, IEA
- lncRNA (ENSSSCG00015006441.1): involved in, IEA
- lncRNA (ENSSSCG00040036730.1): involved in, IEA
- lncRNA (ENSSSCG00045007986.1): involved in, IEA
- lncRNA (ENSSSCG00025052213.1): involved in, IEA
- lncRNA (ENSSSCG00055030067.1): involved in, IEA
- lncRNA (ENSSSCG00060035881.1): involved in, IEA
- lncRNA (ENSSSCG00000043655.2): involved in, IEA
- lncRNA (ENSSSCG00015061716.1): involved in, IEA
- lncRNA (ENSSSCG00025047032.1, ENSSSCG00065072988.1): involved in, IEA
- lncRNA (ENSSSCG00040075295.1): involved in, IEA
- U4 spliceosomal RNA (ENSSSCG00070027821.1): involved in, IEA
- lncRNA (ENSSSCG00035033788.1): involved in, IEA
- lncRNA (ENSSSCG00065035422.1): involved in, IEA
- U5 spliceosomal RNA (ENSSSCG00040064229.1, ENSSSCG00060014784.1): involved in, IEA
- lncRNA (ENSSSCG00035065859.1): involved in, IEA
- U6 spliceosomal RNA (ENSSSCG00030041038.1): involved in, IEA
- U6 spliceosomal RNA (multiple genes): involved in, IEA
- lncRNA (ENSSSCG00035062481.1): involved in, IEA
- U5 spliceosomal RNA (ENSSSCG00050034530.1): involved in, IEA
- lncRNA (ENSSSCG00030069648.1): involved in, IEA
- lncRNA (ENSSSCG00045026919.1): involved in, IEA
- lncRNA (ENSSSCG00055020197.1): involved in, IEA
- lncRNA (ENSSSCG00040049974.1): involved in, IEA
- U6 spliceosomal RNA (ENSSSCG00005000626.1): involved in, IEA
- lncRNA (ENSSSCG00040012105.1): involved in, IEA
- lncRNA (ENSSSCG00055014053.1): involved in, IEA
- lncRNA (ENSSSCG00040074818.1): involved in, IEA
- lncRNA (ENSSSCG00000062485.1): involved in, IEA
- lncRNA (ENSSSCG00055002139.1): involved in, IEA
- U6 spliceosomal RNA (ENSSSCG00070003773.1): involved in, IEA
- lncRNA (ENSSSCG00065012814.1): involved in, IEA
- lncRNA (ENSSSCG00025021161.1): involved in, IEA
- lncRNA (ENSSSCG00060015419.1): involved in, IEA
- lncRNA (ENSSSCG00060075853.1): involved in, IEA
- U6 spliceosomal RNA (ENSSSCG00030051118.1, ENSSSCG00060047444.1): involved in, IEA
- lncRNA (ENSSSCG00015024785.1): involved in, IEA
- lncRNA (ENSSSCG00065031701.1): involved in, IEA
- lncRNA (ENSSSCG00015066935.1): involved in, IEA
- lncRNA (ENSSSCG00070011519.1): involved in, IEA
- lncRNA (ENSSSCG00000041715.2): involved in, IEA
- lncRNA (ENSSSCG00005021448.1): involved in, IEA
- U6 spliceosomal RNA (ENSSSCG00025016274.1): involved in, IEA
- lncRNA (ENSSSCG00035062930.1): involved in, IEA
- lncRNA (ENSSSCG00005045357.1): involved in, IEA
- U6 spliceosomal RNA (ENSSSCG00060029215.1): involved in, IEA
- lncRNA (ENSSSCG00030053548.1): involved in, IEA
- U6 spliceosomal RNA (ENSSSCG00025060498.1, ENSSSCG00045014694.1): involved in, IEA
- lncRNA (ENSSSCG00055017902.1): involved in, IEA
- lncRNA (ENSSSCG00000054328.1): involved in, IEA
- lncRNA (ENSSSCG00015034663.1): involved in, IEA
- lncRNA (ENSSSCG00050058604.1): involved in, IEA
- lncRNA (ENSSSCG00055025204.1): involved in, IEA
- lncRNA (ENSSSCG00060058715.1): involved in, IEA
- lncRNA (ENSSSCG00015061671.1): involved in, IEA
- lncRNA (ENSSSCG00060060449.1): involved in, IEA
- lncRNA (ENSSSCG00005013161.1): involved in, IEA
- lncRNA (ENSSSCG00030051929.1): involved in, IEA
- U5 spliceosomal RNA (ENSSSCG00050019988.1, ENSSSCG00065054323.1): involved in, IEA
- lncRNA (ENSSSCG00060002347.1): involved in, IEA
- U5 spliceosomal RNA (ENSSSCG00005001753.1): involved in, IEA
- lncRNA (ENSSSCG00015054476.1): involved in, IEA
- lncRNA (ENSSSCG00050048646.1): involved in, IEA
- lncRNA (ENSSSCG00000045815.1): involved in, IEA
- lncRNA (ENSSSCG00030022483.1): involved in, IEA
- lncRNA (ENSSSCG00060016540.1): involved in, IEA
- lncRNA (ENSSSCG00030032385.1): involved in, IEA
- lncRNA (ENSSSCG00045020136.1): involved in, IEA
- U6 spliceosomal RNA (ENSSSCG00005000461.1): involved in, IEA
- U6 spliceosomal RNA (ENSSSCG00045025799.1): involved in, IEA
- U5 spliceosomal RNA (ENSSSCG00070010592.1): involved in, IEA
- lncRNA (ENSSSCG00005005456.1): involved in, IEA
- lncRNA (ENSSSCG00065036477.1): involved in, IEA
- U5 spliceosomal RNA (ENSSSCG00035004382.1): involved in, IEA
- lncRNA (ENSSSCG00055012400.1): involved in, IEA
- lncRNA (ENSSSCG00065073328.1): involved in, IEA
- lncRNA (ENSSSCG00030000389.1): involved in, IEA
- lncRNA (ENSSSCG00040049517.1): involved in, IEA
- lncRNA (ENSSSCG00040049956.1): involved in, IEA
- lncRNA (ENSSSCG00000054918.1): involved in, IEA
- lncRNA (ENSSSCG00035058679.1): involved in, IEA
- lncRNA (ENSSSCG00005045051.1): involved in, IEA
- lncRNA (ENSSSCG00030011536.1): involved in, IEA
- lncRNA (ENSSSCG00030031721.1): involved in, IEA
- lncRNA (ENSSSCG00025055068.1): involved in, IEA
- lncRNA (ENSSSCG00050044530.1): involved in, IEA
- U6 spliceosomal RNA (ENSSSCG00045025493.1): involved in, IEA
- lncRNA (ENSSSCG00050049618.1): involved in, IEA
- U6 spliceosomal RNA (ENSSSCG00025000132.1): involved in, IEA
- U6 spliceosomal RNA (ENSSSCG00070004335.1): involved in, IEA
- lncRNA (ENSSSCG00005034872.1): involved in, IEA
- lncRNA (ENSSSCG00060018882.1): involved in, IEA
- lncRNA (ENSSSCG00040039167.1): involved in, IEA
- lncRNA (ENSSSCG00060075862.1): involved in, IEA
- lncRNA (ENSSSCG00015027307.1): involved in, IEA
- lncRNA (ENSSSCG00015062623.1): involved in, IEA
- lncRNA (ENSSSCG00025036077.1): involved in, IEA
- lncRNA (ENSSSCG00040022104.1): involved in, IEA
- lncRNA (ENSSSCG00045036981.1): involved in, IEA
- lncRNA (ENSSSCG00065042125.1): involved in, IEA
- lncRNA (ENSSSCG00045021255.1): involved in, IEA
- U6 spliceosomal RNA (ENSSSCG00025044780.1): involved in, IEA
- U6 spliceosomal RNA (ENSSSCG00005018226.1): involved in, IEA
- U6 spliceosomal RNA (ENSSSCG00050052710.1): involved in, IEA
- lncRNA (ENSSSCG00030022542.1): involved in, IEA
- U6 spliceosomal RNA (ENSSSCG00070023242.1): involved in, IEA
- U6 spliceosomal RNA (ENSSSCG00005000149.1): involved in, IEA
- lncRNA (ENSSSCG00065035392.1): involved in, IEA
- lncRNA (ENSSSCG00040027102.1): involved in, IEA
- lncRNA (ENSSSCG00030013230.1): involved in, IEA
- lncRNA (ENSSSCG00055007667.1): involved in, IEA
- lncRNA (ENSSSCG00000053769.1): involved in, IEA
- lncRNA (ENSSSCG00000057705.1): involved in, IEA
- U6 spliceosomal RNA (ENSSSCG00040033634.1): involved in, IEA
- lncRNA (ENSSSCG00035039685.1, ENSSSCG00055006412.1): involved in, IEA
- lncRNA (ENSSSCG00035070067.1, ENSSSCG00065023188.1): involved in, IEA
- lncRNA (ENSSSCG00060003787.1): involved in, IEA
- lncRNA (ENSSSCG00005046202.1): involved in, IEA
- lncRNA (ENSSSCG00065066061.1): involved in, IEA
- lncRNA (ENSSSCG00045005173.1): involved in, IEA
- lncRNA (ENSSSCG00030068798.1): involved in, IEA
- lncRNA (ENSSSCG00065023185.1): involved in, IEA
- lncRNA (ENSSSCG00005025331.1): involved in, IEA
- lncRNA (ENSSSCG00060016096.1): involved in, IEA
- lncRNA (ENSSSCG00015040877.1): involved in, IEA
- lncRNA (ENSSSCG00035066585.1): involved in, IEA
- U6 spliceosomal RNA (ENSSSCG00070019849.1): involved in, IEA
- U6 spliceosomal RNA (ENSSSCG00035060990.1): involved in, IEA
- lncRNA (ENSSSCG00015021571.1): involved in, IEA
- lncRNA (ENSSSCG00015072363.1): involved in, IEA
- lncRNA (ENSSSCG00030025946.1): involved in, IEA
